# hereditary spastic paraplegia 37

Organism: Homo sapiens
Source: GenCC gene-disease validity submissions

Genes (1):
- KPNA3 (karyopherin subunit alpha 3): supportive (autosomal dominant, Orphanet) PMID:34564892

Identifier: MONDO:0012766
